Set: Primary visual area, layer 6a
Species: Mus musculus
Database: Enrichr library Allen Brain Atlas
Set type: genes expressed above or below the brain average in a brain structure
Resource: http://www.brain-map.org/

Up-regulated or higher (301):
Abcb6, Acsf3, Actg2, Adamts4, Adamts9, Afap1l1, Aggf1, Ak2, Akirin1, Ammecr1l, Ang, Apbb1, Arfip2, Arhgap25, Arhgap32, Arid3b, Arl1, Arl4d, Arsk, Ash1l, Atf5, Atl3, Atp1a1, Atp2a2, Atp8b2,
Atrip, Aurka, B3galt1, Bax, Bhlhe40, Bmal1, Bnip3l, Boll, C17ORF59, C17ORF89, C9ORF16, Cacnb4, Casz1, Ccdc86, Ccn1, Cd34, Cdh12, Cdkl5, Cdkn1a, Cds1, Chmp1a, Chmp4c, Chsy3, Cldn9, Clstn2,
Cnot7, Cntn3, Col6a1, Cpxcr1, Crnkl1, Cux2, Cxadr, Cyfip2, Cyrib, Ddx42, Ddx50, Dennd5b, Dhh, Dio2, Dkk3, Dll4, Dnai2, Dnajb8, Dpy19l1, Drp2, Dtwd1, Dusp3, Dusp6, Dync2i1, E2f1,
E2f8, Efhd2, Eif2ak4, Ell2, Ephb6, Erg, Erf, Faf2, Fam110c, Fam117b, Fam3c, Fbxl16, FCGR1A, Fem1b, Fgf1, Fhip1b, Fibin, Flrt1, Fos, Fuca2, Gadd45b, Gale, Gata3, Gbp6, Gdf7,
Ggn, Gng12, Gnl1, Golga2, Gpa33, Gpank1, Gpcpd1, Gpd2, Gpi1, Grip2, Gripap1, Grm3, Gsc2, Gzma, Hddc3, Hdhd5, Hdlbp, Heatr3, Helb, Hmgcr, Hoxa5, Hoxb4, Hoxd12, Hp1bp3, Hrh1,
Hs3st2, Hs6st3, Hsd17b12, Hsd17b6, Hspa12b, Ier5, Ifitm5, Igdcc3, Igfbp4, Igsf21, Igsf9b, Il17ra, Insm2, Ints7, Irf5, Irx6, Kcnk2, Kdm1a, Khdrbs2, Khdrbs3, KIAA1107, Klf2, Klf4, Klf9, Lamb3,
Lasp1, Lemd2, Limch1, Lratd2, Ly6e, Mall, Map3k11, Mapk10, Mast3, Lpcat4, Mef2d, Meis3, Mical2, Mical3, Midn, Mphosph6, Mtpn, Myl4, Myo1f, Myo5a, Ndfip2, Nfix, Nmd3, Nme4, Arc,
Nop53, Nos3, Nptx2, Nr3c1, Nr4a1, Nr4a3, Nrarp, Ntm, Nudt4, Olfm1, Or10j5, Or13a1, Or14j1, Or2ag1, Or6f1, OR8H1, Or9q1, Orc1, Osbpl10, Osbpl3, Oxct1, Pabpn1l, Pak5, Pamr1, Papola,
Pcdha10, Pcdha12, PCDHGB3, Pcna, Pdlim1, Per1, Per2, Pex11a, Phc1, Pip5k1a, Pip5k1c, Pitx3, Pknox2, Polr3gl, Pop4, Ppid, Ppm1l, Ppm1m, Ppp1r3b, Ppp6r1, Pqbp1, Prcp, Psd3, Ptbp1, Ptpn1,
Rab11fip4, Raph1, Rbsn, Rell1, Rims2, Rmnd5a, Rnf24, Rock2, Rorb, Rp9, Rpgrip1, Rxfp1, Satb1, Satb2, Scn1b, Sdk2, Sema3e, Sema3g, Septin9, Sfxn3, Sh3bp5l, Slc14a2, Slc31a2, Slc35b3, Slc4a10,
Slc60a1, Slc6a16, Slco4c1, Smpd1, Soat2, Sox8, Spag5, Spire1, Ssr2, Stk35, Stx11, Stx1b, Sumo2, Sun1, Syt13, Sytl2, Taf9, Tanc2, Tatdn2, Tbc1d24, Thbs4, Timm8b, Tjap1, Tlcd3b, Tle4,
Tmem33, Tmem44, Tmem86a, Trak2, Trib1, Tsen34, Usp2, Uvrag, Vkorc1l1, Vps37b, Vps72, Wbp2, Wdr4, Wnt9a, Xab2, Xkr7, Ykt6, Ypel3, Zbtb16, Zbtb45, Zfp281, Zfp507, Zfp592, Zfp647, Zfp655,
Zmiz2

Down-regulated or lower (300):
Aarsd1, Abcc12, Abcg2, Abhd4, Actr5, Adam11, Adam28, Adh7, Adhfe1, Adora3, Agrn, Agtrap, Ahcyl2, Aimp2, Akr1d1, Aldh16a1, Angptl4, Ankfn1, Ankrd2, Apoc2, Apool, Aqp4, Arhgap22, Armcx6, Arrdc1,
Art4, Asb15, Ascc2, Atoh1, Atp11a, Atp11c, Avpr2, Axin1, Axl, Baiap3, Bbox1, Bcs1l, Bmp2k, Bmx, Bpifb1, C12ORF29, C14ORF119, C16ORF54, C4ORF51, C9ORF85, Cachd1, Cacng5, Capn9, Card9, Catsper3,
Ccne2, Cd177, Cd300lg, Cd320, Cd69, Cd74, Cdc50b, Cdh17, Cftr, Chd7, Chrm5, Chtf18, Cideb, Clec14a, Clrn3, Col4a5, Col9a1, Comtd1, Coq7, Cp, Creb3l1, Crebzf, CXORF23, Cyp1b1, Cyp2e1,
Dck, Dctd, Dennd1b, Dlk1, Dnajb4, Dtd1, Elof1, Enkur, Eno4, Enox2, Entpd2, Exosc3, Fastkd2, Fbxl4, Fbxw10, Fcrl5, Fhdc1, Fign, Fmnl3, Fzd8, G6pdx, Galm, Gch1, Gcsh, Gemin4,
Get1, Gjb5, Gkap1, Gli1, Glo1, Glra1, Glra3, Gmps, Gnai3, Gpc5, Gpld1, Gpr171, Gpr6, Gpx2, Grb10, Grhl2, Ngb, Has1, Hbp1, Hck, Hcn3, Hcrtr1, Higd1a, Hmga1, Hnf4g,
Hook3, Hopx, Hpcal1, Htr2c, Ifit1, Ift52, Igdcc4, Igf2, Igfbp3, Il17rc, Insl5, Iqcf1, Isl1, Isoc1, Isyna1, Itih3, Itpkb, Jkamp, Kcng2, Kcnh8, Kctd9, Kdm4d, Kera, Kif17, Klhl1,
Letmd1, Lgals8, Lhfpl3, Lrat, Lrch1, Lrig1, Lrrc27, Lrsam1, Macrod1, Metrn, Mettl21a, Mgp, Mia2, Mmp15, Mmp9, Mospd1, Mpnd, Mrpl19, Msto1, Mtss1, Myl9, Mylk, N4bp2, Nanos3, NAT6,
Nfkb2, Nodal, Myc, Notch4, Nrg4, Nrip2, Odad1, Ostc, P2rx6, P2ry10, Pacrgl, Palb2, Panx3, Pcbd1, Pcdhb14, Pde3a, Pde6h, Pde8a, Pdgfrl, Pebp4, Peg10, Pgm1, Pik3ap1, Pilra, Pjvk,
Pla2g4c, Plcd1, Plg, Rpa2, Polr3e, Pou2af3, Ppih, Ppp1r27, Ppp4c, Prdm6, Prrx2, Prss50, Ptafr, Ptpn13, Pym1, Rab39a, Rc3h1, Rec8, Relb, Ret, Rpp21, Rpp30, Rtn4ip1, Samhd1, Scand1,
Scpep1, Sdc4, SERHL2, SERPINB1, Serping1, Sfrp2, Spp1, Sgpp1, She, Sigirr, SIGLEC8, Skap1, Slc16a4, Slc22a12, Slc22a13, Slc25a24, Slc35a3, Slc39a12, Slc5a3, Slc6a12, Sms, Sned1, Sntg2, Snx22, Sox13, Sparc,
Spast, Spmap2l, Srd5a3, Srebf1, Srprb, Stab1, Stx18, Styxl1, SULT1C3, Tapbp, TAS2R16, Tbc1d10c, Tbxas1, Tcea3, Tektl1, Tfpi, Tgds, Tgfbr2, Tigd3, Timp3, Tlr7, Tmem106c, Tmem168, Tmem176a, Tmem186,
Tmem207, Tmprss11a, Top3a, Trarg1, TSSK1B, Txnrd3, Tyk2, Ublcp1, Unc5cl, Upk1b, Usp18, Vasp, Vav1, Wdr55, Zbtb20, Zbtb41, Zbtb49, Zbtb7c, Zfand2a, Zfp217, Zfp521, Zmpste24, ZNF519, Zng1
